Organism: Homo sapiens
Source: Enrichr library BioPlex 2017
Set type: proteins that physically interact with the named protein or belong to its complex
Resource: http://bioplex.hms.harvard.edu/

Genes (31):
BHLHA15, CNBP, CPNE4, EBNA1BP2, KNOP1, MACROH2A2, MAGEB10, MAK16, MECP2, NOP53, NPM1, PLEKHO1, PPAN, PRR11, PUM3, RBM34, RBM4B, RPL18, RPL18A, RPL28, RPL30, RPL37A, RPS14, RRP8, RRS1,
SART3, SRP68, WDR55, ZBTB48, ZNF2, ZNF324B

Gene set: RPL3
